Purkinje myocyte to ventricular cardiac muscle cell signaling
Gallus gallus, Gene Ontology annotations

Any process that mediates the transfer of information from a Purkinje myocyte to a ventricular cardiac muscle cell.

Identifier: GO:0086029
Synonyms: Purkinje myocyte to ventricular cardiac muscle cell signalling
Parent terms: is a cell-cell signaling; is a Purkinje myocyte to ventricular cardiac muscle cell communication
Aspect: biological process
Evidence codes: IEA electronic annotation

Genes annotated directly (1):
- RYR2 (ryanodine receptor 2): involved in, IEA
